glutathione import across plasma membrane
Schizosaccharomyces pombe, Gene Ontology annotations

The directed movement of glutathione from outside of a cell, across the plasma membrane and into the cytosol.

Identifier: GO:0098709
Synonyms: glutathione import into cell; glutathione uptake
Parent terms: is a glutathione transmembrane transport; is a tripeptide import across plasma membrane
Aspect: biological process
Evidence codes: EXP inferred from experiment; IDA direct assay

Genes annotated directly (1):
- pgt1 (plasma membrane glutathione transmembrane transporter Pgt1): involved in, IDA PMID:18662319; EXP PMID:19180638
